Organism: Homo sapiens
Source: Enrichr library GeDiPNet 2023
Set type: genes associated with a disease
Resource: http://gedipnet.bicnirrh.res.in/

Genes (36):
PHKA2, RRM2B, ITPR3, GK, ACADM, GCK, DBT, IL6, ATP5F1D, PDX1, GHSR, HNF1A, SLC16A1, KCNJ11, IVD, ABCC8, POLG, CA5A, BCKDHB, PHKG2, POLG2, GYS2, MMAA, SLC25A4, MMAB,
PTPN22, TWNK, MLYCD, ACAT1, ACSF3, FBP1, MCCC2, PAX4, EIF2AK3, BCKDHA, INS

Gene list: Ketosis
